Compound: WAY-657003
Species: Homo sapiens
Database: Probes & Drugs

Targets (5):
- TSHR (thyroid stimulating hormone receptor): biochemical pActivity 5.4
- MAPK1 (mitogen-activated protein kinase 1): biochemical pActivity 4.35
- ALDH1A1 (aldehyde dehydrogenase 1 family member A1): biochemical pActivity 4.6
- GAA (alpha glucosidase): biochemical pActivity 4.25
- LEF: biochemical pActivity 4.6
